# pancreas regeneration

Organism: Danio rerio
Source: Gene Ontology annotations
Aspect: biological process
Evidence codes: IMP mutant phenotype

The regrowth of a destroyed pancreas.

Genes annotated directly (12):
- gckr (glucokinase regulator): acts upstream of or within, IMP PMID:26963759
- gck (glucokinase (hexokinase 4)): acts upstream of or within, IMP PMID:26963759
- hnf4a (hepatocyte nuclear factor 4, alpha): acts upstream of or within, IMP PMID:26963759
- alms1 (ALMS1 centrosome and basal body associated protein): acts upstream of or within, IMP PMID:26494903
- notch2 (notch receptor 2): acts upstream of or within, IMP PMID:26963759
- ide (insulin degrading enzyme): acts upstream of or within, IMP PMID:26963759
- hnf1ba (HNF1 homeobox Ba): acts upstream of or within, IMP PMID:26963759
- cdkal1 (CDKAL1 threonylcarbamoyladenosine tRNA methylthiotransferase): acts upstream of or within, IMP PMID:26963759
- adamts9 (ADAM metallopeptidase with thrombospondin type 1 motif, 9): acts upstream of or within, IMP PMID:26963759
- fitm2 (fat storage inducing transmembrane protein 2): acts upstream of or within, IMP PMID:26963759
- glis3 (GLIS family zinc finger 3): acts upstream of or within, IMP PMID:26963759
- wfs1b (Wolfram syndrome 1b (wolframin)): acts upstream of or within, IMP PMID:26963759

Identifier: GO:1990798
Parent terms: is a animal organ regeneration
